Organism: Danio rerio
Source: FishEnrichr library GO Biological Process GeneRIF
Set type: genes linked to the term through PubMed papers that mention both

Genes (10):
- pvalb7 (parvalbumin 7)
- th (tyrosine hydroxylase)
- gnrh3 (gonadotropin-releasing hormone 3)
- myh10 (myosin, heavy chain 10, non-muscle)
- nrp1a (neuropilin 1a)
- septin6 (septin 6)
- s100b (S100 calcium binding protein, beta (neural))
- fosab (Fos proto-oncogene, AP-1 transcription factor subunit b)
- nrp2b (neuropilin 2b)
- egr1 (early growth response 1)

Gene set: olfactory bulb development (GO:0021772)
